scn1a
Homo sapiens, Harmonizome dataset GeneRIF Biological Term Annotations

sodium channel, voltage gated, type I alpha subunit. The vertebrate sodium channel is a voltage-gated ion channel essential for the generation and propagation of action potentials, mainly in nerve and muscle. Voltage-sensitive sodium channels are heteromeric complexes consisting of a large central pore-forming glycosylated alpha subunit, and two smaller auxiliary beta subunits. This gene encodes the large alpha subunit, and mutations in this gene have been associated with several epilepsy, convulsion and migraine disorders. Alternative splicing results in multiple transcript variants. The RefSeq Project has decided to create four representative RefSeq records. Three of the transcript variants are supported by experimental evidence and the fourth contains alternate 5' untranslated exons, the exact combination of which have not been experimentally confirmed for the full-length transcript.[provided by RefSeq, Jan 2011] (NCBI Entrez Gene Database, 6323)

Set type: biological term
Association: gene-biological term associations from literature-supported statements describing functions of genes
Measurement: association by literature curation

Genes (24):
ABCB1, ANPEP, ATP1A2, CACNA1A, CACNB4, CHRM3, EPHX1, GABRG2, KCNA1, KCNQ2, KCNQ3, NOVA2, PCDH19, PNPO, RFC1, SCN1A, SCN1B, SCN2A, SCN3A, SCN8A, SCN9A, UGT2B7, VRK2, ZEB2
